Phenotype: muscle cell of abdominal 1 ventral oblique muscle 2
Species: Drosophila melanogaster
Database: FlyBase phenotype annotations (phenotypic class, or the anatomical structure affected)
Description: Any muscle cell (FBbt:00005074) that is part of some abdominal 1 ventral oblique muscle 2 (FBbt:00058488).
Identifier: FBbt:00000667
Synonyms: A1 VO2 cell
Parent terms: is a muscle cell of A1-7 ventral oblique muscle 2; is a abdominal 1 ventral oblique muscle cell; part of abdominal 1 ventral oblique muscle 2

Genes whose perturbation gives this phenotype (2):
- insc (inscuteable): insc<3> PMID:7615665
- rho (rhomboid): rho<5> PMID:8426233
